Organism: Homo sapiens
Source: DisGeNET, all sources (part 1 of 2)
Class: Neoplastic Process

Score 0.3 or more (535):
MET, TP53, CASP8, CTNNB1, PIK3CA, HNF1A, AXIN1, APC, CDKN2A, IGF2, IGF2R, KRAS, CCNE1, CDK1, FOXM1, GPC3, MYC, ABCB1, PTEN, PTGS2, PTK2, SKP2, TERT, TGFA, HTATIP2,
GNMT, HAMP, ARID2, CDKN3, ABCB4, MECP2, IQGAP2, NR1H4, ARID1B, A2M, HRAS, NFE2L2, SERPINA1, STAT4, DEPDC5, IDH1, CDK14, SPRTN, ACTB, AFP, APEX1, BIRC5, APOA1, FAS, AR,
CCND1, RUNX3, CCNB1, CD34, CDK4, CDKN1B, CEBPA, CRP, CYP1A1, CYP1A2, CYP2B6, CYP2E1, ACE, E2F1, EGF, EGFR, EGR1, EPHX1, EPO, ESR1, EZH2, F2, FASN, FBP1, FOS,
MTOR, GAPDH, GJB1, GLI1, GLUL, GSTM1, GSTP1, HGF, HSPA5, HSPB1, IFNA1, IGF1, IGF1R, IL6, CXCL8, IRS1, JUN, STMN1, MAGEA1, MAT1A, MKI67, MMP2, MMP9, NEK2, NME1,
NOTCH3, PDGFRL, PKM, PLK1, PPARG, RAC1, RB1, CXCL12, SFRP1, SLC2A1, SLC5A5, SREBF1, STAT1, AURKA, TGFB1, THY1, TLR4, TNF, ARID1A, NR0B2, TNFSF10, SOCS3, FGF19, YAP1, UBD,
HPSE, COPS5, CD274, AKR1B10, MIR122, HOTAIR, MICA, NAT2, CEBPB, LPA, MAGEA3, SCD, SOD2, TFPI2, ATG7, MAGEC2, BCL2L1, BRAF, FOSB, HSPA9, CCN1, PCK1, SLC22A1, VIPR1, BTG2,
AURKB, GDF15, KMT2B, PCLAF, IGF2BP1, UHRF1, ATM, CYLD, ENO1, MAD2L1, MCM2, PRDX2, TGFBR2, TOP2A, TYMS, PTTG1, CCR1, CYP17A1, DPYD, ACSL4, KIFC1, KMT2A, PGK1, RARA, ROBO1,
MELK, TPX2, KIF4A, RACGAP1, E2F8, ACACA, ACOX1, ADRA1A, CA2, CD5L, CDC20, CDC25C, CDH13, GHR, HOXA13, MPO, MYBL2, NFKBIA, PRDX1, RRM2, AXIN2, IRS2, IQGAP1, PRC1, CD163,
ISG15, DEPDC1, PBK, CD276, CDCA5, CDKN2C, CEBPD, CYP2C8, DCN, FGF4, PDIA3, HMGCR, IL1RN, IRF2, MT1A, PDK4, PHB1, SSX1, TTK, ZFP36, FCN3, SOCS2, EXO1, TRIP13, DLGAP5,
KIF14, NDC80, IGF2BP3, ESM1, MLXIPL, NUSAP1, YTHDF2, CEP55, NCAPG, CSMD1, ARHGEF39, MIR539, MIR615, ADRA2B, BUB1, BUB1B, CDC6, CENPF, RCAN1, ECT2, FCN2, FGF3, HMGB2, HOXA10, MT1E,
MT1F, RPS6KA3, SLC2A2, SREBF2, UCHL1, TAGLN2, TRIM24, APLN, CCNB2, SLIT2, ADAMTS1, TROAP, FST, CAP2, LYVE1, UBE2C, ADAMTS13, MTBP, UBE2T, GMNN, ANLN, HJURP, KIF18A, BCO2, SKA1,
ASPM, MIR885, ADH4, ANXA4, BID, CBR1, CENPA, CENPE, COMT, CTSD, CYP4A11, EGR2, FABP5, FANCD2, GDF2, GNAO1, SFN, GYS2, HGFAC, HOXD9, IL1RAP, LIFR, ME1, MVK, NNMT,
PDGFB, PITX1, CCL14, SHH, TALDO1, TCF19, TSC1, NR1H2, MARCO, INPP4B, DIRAS3, PKMYT1, KIF23, CXCL14, CPEB3, FLVCR1, PYCARD, HERC5, ZDHHC2, CLEC1B, GTSE1, DTL, TCIM, KIF15, KMT2C,
HHIP, WDR76, SACK1D, CDCA3, NUF2, VASN, IQGAP3, ASPG, ACLY, ACO2, APOF, APCS, RND3, C9, COL15A1, CP, CRHBP, CSPG4, ECM1, CELSR3, GNAZ, HMMR, MAGEA6, MAPT, MT2A,
TONSL, CFP, MED1, PTH1R, RPS6, CCL3, TGM3, TH, TST, UMPS, VCAM1, ZIC2, ZNF23, CHAF1B, EIF3H, CCNA1, ARHGAP11A, DNAJC6, KIF20A, ERP29, ZWINT, PARK7, ACKR5, VSIG4, SCAP,
CEP131, NCAPH, HAO2, LRRC1, MCM10, STAB2, DEPDC1B, MTUS1, CENPM, EPS8L3, KDM8, RTP3, TATDN1, MFSD2A, ZIC5, THEM4, JDP2, UROC1, TTC36, BMPER, OIT3, NLRC3, SKA3, SLC25A47, LINC00221,
ADD1, AKT2, APRT, CASP3, CCNF, CDH1, CDKN1A, CETP, DBH, AKR1C2, DNASE1L3, DNMT1, DNMT3A, DNMT3B, ENG, ETFA, FDFT1, FHIT, GABRD, GPM6A, HIF1A, HNF4A, HSD3B2, IGBP1, IGFALS,
IL10, INSR, ITIH3, KCNN2, KIF11, LCAT, LETM1, SMAD2, SMAD4, MSH5, ORC1, PCNA, PGD, SERPINA4, PKP1, PLAU, PPARA, PPP1R1A, PYGL, PZP, RRM1, TFRC, TK1, UBE2E2, CDC45,
SRPX, RAD54L, MBTPS1, USP2, LRAT, PRDX6, GINS1, KBTBD11, TRAIP, CLEC4M, TACC3, ATP5PD, COLEC10, LILRB5, KIF2C, INMT, PHLDA1, PAMR1, OLFML2B, EHD3, AADAT, CYP39A1, PLAC8, MBTPS2, TMEM70,
CDCA8, FANCI, NEIL3, LRRC59, ASF1B, EAF2, PLXDC1, CLTRN, SPC25, GPR158, GBA3, CSRNP1, SLC26A6, CENPU, DIPK2B, FBXL18, MOGAT2, TEDC2, COL18A1, CDT1, PITPNM3, PLVAP, ANGPTL6, MRO, ZIC4,
CNDP1, RSPO3, ADGRG7, CNTNAP4, TSLP, PNPT1, FATE1, TICRR, TIMD4, RNF157, DCAF4L2, PPP4R3C, KIF18B, CCBE1, CKAP2L, CDCA2, OLFML2A, COX7B2, WDR62, CLEC4G, FAM111B, CENPW, SLC22A10, FAM180A, C14orf180,
MIR106B, MIR145, MIR195, MIR93, MIR96, MIR520B, XAGE1B, RUMY2, INS-IGF2, NKILA

Score 0.1 to 0.3 (475):
SRF, RGN, MIR18A, CASP9, TEK, ABCC3, TXNIP, CADM1, FOXP1, G6PD, HNRNPD, AKR1B1, MME, CAD, LPAR1, HNRNPA2B1, IL6ST, SHC1, ING3, MIR25, ABCA1, C3, CTSB, EP300, GJB2,
MCM7, ASNS, CSK, HPRT1, MT-CO1, XDH, MIR181C, CTSL, FTH1, PPAT, SRSF1, MTHFD2, SAV1, JAG1, ALDOC, CAPN3, G6PC1, GC, HFE, HLA-A, JAK2, EPCAM, MLH1, MSH2, MST1,
MT-ND5, NFE2L1, PFAS, POLG, TCF4, VAV1, GMPS, DLC1, CARM1, KIF1B, UACA, PPP1R9A, PNPLA3, MCM9, FGFR1, NRAS, HLA-DPB1, HLA-DQB1, ABCB11, FAH, IDH2, FASLG, HLA-DQA1, H19, IL12A,
TLL1, BMP2, PCDH9, RXRA, SLC25A13, AHCY, BMPR1A, CASP10, F5, HMBS, IRF5, SF3B1, C2, CREBBP, GRIK1, MSH6, HLA-DPA1, PMS1, PMS2, TNFSF15, TRIM31, SEMA4A, ABO, ADAM10, PARP1,
AGT, AHR, AKT1, ALB, ALDH2, ANGPT1, ANGPT2, ANXA2, XIAP, APOB, AREG, ARG1, ASPH, ASS1, BAX, BCL2, BMI1, BMP4, BSG, CA9, CASR, CAT, CAV1, CCK, CD44,
CD151, CDK2, CDKN1C, CDKN2B, CEACAM5, CHEK1, CISH, CLU, CCR6, ABCC2, KLF6, COX8A, CPOX, CRK, MAPK14, CCN2, CTLA4, CYP3A4, CYP21A2, NQO1, E2F3, ELANE, ELAVL2, EPAS1, EPHB2,
ERBB2, ERCC2, FBL, F2R, PTK2B, FGF2, FGFR4, FOXO1, FOXO3, FLT1, FN1, SLC37A4, GABPA, GGT1, GNA12, GNAS, GPR35, GPT, GRN, GSK3B, GSTM2, GSTT1, GTF2H1, HDAC1, HDAC2,
HDGF, HK2, HLA-DQA2, HLA-DQB2, HLA-DRB1, HMGB1, HMOX1, FOXA2, HP, HSF1, HSPA4, HSP90AA1, HSPG2, ICAM1, IFI27, IFNA13, IFNG, IGFBP1, IGFBP3, IL1B, IL2, IL12RB1, IL17A, IL18, ISG20,
ITGA5, ITGB1, JAK1, KDR, KRT19, LDLR, LEP, LGALS1, LGALS3BP, LGALS9, SMAD3, SMAD7, MAT2A, MBL2, MCL1, MDK, MDM2, MFAP1, MGMT, MICD, MMP1, MMP7, MMP14, ABCC1, MT-CO2,
MTHFR, NFKB1, NOTCH1, NOTCH2, OGG1, PAEP, SERPINE1, PDCD1, PDGFRA, PECAM1, PIK3CB, PIK3CD, PIK3CG, PIN1, PLG, POU2AF1, POU5F1, PTPA, PRKAA1, PRKAA2, PRKAB1, PRKAR1A, PRKCD, MAPK1, MAPK3,
MAPK8, MAP2K7, PSMD9, PSMD10, PTPN6, PVT1, RAF1, RELA, ROS1, RPS20, S100A9, SERPINB3, CCL2, CCL5, CCL20, SLC6A2, SLC10A1, SNAI2, SNAI1, SOAT1, SOX2, SOX9, SP1, SPARC, SPIB,
SPINK1, SPP1, SST, STAT3, STK11, SYT1, ADAM17, TAFAZZIN, TCF7L2, ZEB1, THBS1, TIMP1, TIMP3, TLR2, TLR3, TP53BP2, TP73, HSP90B1, TTR, TWIST1, UROD, VDR, VEGFA, VIM, WNT5A,
XIST, XRCC1, XRCC3, CXCR4, AIMP2, HMGA2, FZD7, LGR5, SOCS1, DYNLL1, BECN1, HDAC3, PROM1, NR1I2, SPHK1, SQSTM1, MBD2, TM4SF5, MTA1, CNOT9, OSMR, XPR1, KLF4, ADIPOQ, COX5A,
GRAP2, TJP2, ABCG2, ATG5, CHD1L, HDAC9, KEAP1, ZEB2, DLEC1, NR1I3, RASGRP1, AKR1A1, NDRG1, CIB1, ZNRD2, AHSA1, KHDRBS1, DCTN6, LILRB1, SUB1, SF3B2, IL24, RASSF1, ZHX2, FAN1,
KLRK1, DKK1, PEG10, TBC1D9, SULF1, SIRT3, SIRT1, BRD4, TNPO3, SMUG1, NUP62, SAMM50, RNF19A, POLDIP2, SLC17A5, MLH3, PDCD4, HPGDS, SETD2, IL22, FOXP3, TMED7, DCTN4, GOLM1, SIRT6,
GDE1, WWOX, TM6SF2, UGT1A7, FBXW7, LAPTM4B, MEG3, CMTR2, EIF5A2, SLC12A9, ACKR3, SALL4, NDRG2, SEMA6A, GAS5, GOLPH3, GORASP1, SMYD3, WNK1, FSD1, MMEL1, SLC52A2, LIN28A, NANOG, MAGED4B,
ARHGAP24, FSD1L, HAVCR2, STARD13, GGTLC1, MTDH, SLCO6A1, PWAR1, IFNL3, NEAT1, MIR7-3HG, MACC1, TICAM2, GSTK1, MALAT1, MIRLET7C, MIR10B, MIR125A, MIR126, MIR137, MIR139, MIR140, MIR141, MIR142, MIR143,
MIR144, MIR146A, MIR148A, MIR149, MIR155, MIR17, MIR182, MIR192, MIR193A, MIR199A1, MIR199A2, MIR200A, MIR203A, MIR204, MIR21, MIR214, MIR22, MIR221, MIR223, MIR224, MIR23A, MIR23B, MIR26B, MIR27A, MIR29A,
MIR31, MIR34A, MIR34B, MIR338, MIR375, MIR424, MIR490, MIR499A, HYCC1, POU5F1P3, POU5F1P4, HLA-DPA2, UCA1, MAGED4, DNLZ, HULC, CD24, TMED7-TICAM2, KLRC4-KLRK1, COMMD3-BMI1, LOC102724197, MTCO2P12, LOC110806263, H3P23, H3P10

Score below 0.1, mostly text-mined (4713):
ADM, AGER, APOE, ARR3, VPS51, CD47, CDC25A, CDH17, CLTC, CSF2, CXADR, DECR1, FOLH1, GLB1, GLS, HLF, IL1A, IL2RA, CXCL10, IRF1, CD82, LASP1, LCN2, MDM4, MT1G,
MT1M, MYD88, GADD45B, SERPINF1, POU2F1, EIF2AK2, PTPN11, S100A4, SIX1, SPG7, SRC, SRY, STAT5B, TGFBR1, TXN, WNT1, RECK, TNFRSF10B, HSPB3, LATS1, ROCK2, HDAC6, ABCB6, TRIM13, PRMT5,
MRPL28, SND1, NXT1, EGFL7, TLR9, SULF2, PNPLA2, KLHL1, CIP2A, WNT3A, AZIN2, GADL1, LINC01194, MIR100, MIR130B, MIR152, MIR200B, MIR205, MIR206, MIR210, MIR222, PIM3, ZFAS1, CRNDE, CXADRP1,
GGTLC5P, GGTLC3, POTEF, GGT2P, CCR2, GGTLC4P, SYCE1L, CCAT1, H3P9, ADH1B, ANPEP, BIRC3, CD68, CD81, CDC42, CDK6, CKS1B, CCR7, EPHA2, EIF4E, MARK2, ETS1, NR4A1, HSPB2, IFNA2,
IFNB1, IGFBP7, ITGAV, LOX, MMP3, MRC1, MUC1, ODC1, PAK1, PRKN, PML, POLD1, POMC, PRKCA, PROX1, ROCK1, CLIP1, SMARCA2, SMARCA4, SMN1, SMN2, SOX4, STAT5A, TGFBI, TIMP2,
TM7SF2, EZR, CLIP2, WEE1, XBP1, YY1, YWHAZ, ZNF148, PRDM2, KMT2D, TNFRSF10A, MFN2, TSPAN1, NET1, PPARGC1A, KDM1A, WWTR1, IL37, RMDN1, ING4, RMDN3, SYBU, GATM, RMDN2, CASC2,
LIN28B, MIR15B, MIR19A, MIR20A, MIR215, MIR30A, MIR133B, MIR148B, MIR340, MIR363, MIR451A, MIR497, MIR503, SNHG6, SNHG16, ABCA4, GRK2, ALDH1A1, BNIP3, KLF5, CRYZ, CTAG1B, CYP2C19, DDX3X, DNASE1,
EIF4EBP1, F2RL1, FUT8, GAB1, GFER, GH1, CXCL1, H2AX, HNRNPA1, IL4, IL15, IDO1, JUNB, KIT, LDHA, LEPR, LGALS3, LOXL2, LRP6, NPM1, PEBP1, PPIA, PTCH1, UPF1, CXCL5,
SDC1, SYK, TIAM1, TNFRSF1A, TRAF6, TXNRD1, VTN, XRCC5, IFT88, SLC7A5, NCOA3, IKBKG, TNFRSF6B, NRP1, CFLAR, CLDN1, SLC6A5, PPIG, APOBEC3B, SPRY2, POSTN, PRDX3, LATS2, AGO2, LEF1,
SIRT7, PRPF38B, ACSS2, IL21, FNDC3B, TET1, SESN2, CTHRC1, MIR106A, MIR130A, MIR150, MIR15A, MIR183, MIR196A2, MIR219A1, MIR29C, MIR326, MIR331, MIR449A, MIR485, MIR494, MIR483, MIR1246, HOTTIP, AGTR1,
ALK, BIRC2, AQP9, RHOA, ARNT, ATF3, ATP7B, BDNF, CEACAM1, BHMT, RUNX2, CCNG1, CD80, CDK5, CKS2, CREB1, CTNND1, CYP2A6, CYP2C9, CYP19A1, TIMM8A, DUSP1, EPHA3, EPHB6, ERCC1,
ESR2, GJA1, GLI2, GSN, FOXA1, HTC2, CXCR2, ILF3, JUND, KPNA2, KRT7, CYP4F3, MEN1, MGAT5, MICB, CXCL9, MMP13, MSH3, MYCN, NOS2, NOTCH4, YBX1, PDGFRB, PDK1, PIM1,
PON1, PRKDC, MAPK9, PTPN1, MOK, RARB, PLAAT4, RASA1, RET, RPL36A, RPS6KB1, SERPINB4, CCL4, ST6GAL1, SMARCA1, SOX1, TAT, TFCP2, TFR2, UBE2N, VIP, CNBP, DEK, MLRL, H4C9,
H4C1, H4C4, H4C6, H4C12, H4C11, H4C3, H4C8, H4C2, H4C5, H4C13, H4C14, URI1, RIPK1, FUBP1, BCL10, ARTN, DCLK1, AKT3, HDAC5, DNM1L, EBI3, PAK4, RACK1, SPINT2, CXCR6,
WIF1, ATF6, SPEN, DICER1, SNHG1, BRMS1, PRPF31, DGCR5, NUPR1, BBC3, DKK3, SGSM3, MAT2B, SLCO1B3, ATAD2, NOX4, TNFRSF12A, DLL4, PINX1, TUG1, VPS53, MARCKSL1, MUL1, GALNT14, TIPE2,
VTCN1, MAP1LC3B, RASSF5, MIR22HG, FOXQ1, CYTOR, NLRP3, H4C16, DAB2IP, CBLL2, CTAG1A, IL27, ST20, MIRLET7B, MIR107, MIR132, MIR185, MIR217, MIR302A, MIR33A, MIR98, MIR17HG, MIR370, MIR383, MIR423,
MIR429, H4C15, MIR491, MIR500A, MIR486-1, MIR638, CDKN2B-AS1, SERPINA3, ALDH3A1, ALOX5, SLC25A5, ANXA3, ANXA5, ANXA7, APOC3, AQP3, SERPINC1, ATF4, BCAT1, BCL9, OPN1SW, BMP7, TSPO, CALCR, CALR,
CBS, CCNA2, CD36, CD40, CDK9, CHI3L1, CCR5, COL11A2, CYP7A1, ATN1, EEF1A1, EFNA1, ELK1, EYA4, ERN1, ETS2, F3, FABP4, FBN2, FGFR3, FGFR2, FGL1, FOXC1, FLT4, FUT6,
GLO1, GPI, GPX1, HMGA1, IFNA5, IFNAR2, IL6R, IL11, IL12B, INS, ITGA6, ITIH4, KRT18, LAG3, LAMC1, LECT2, LIF, MAP3K5, MMP12, NCAM1, OPRM1, P2RX7, REG3A, PCYT1A, PIK3R1,
MAP2K1, RAD51, RARRES2, RBL2, REG1A, REN, RNASE3, SET, SHBG, SIAH1, SLC1A5, SLC4A1, FSCN1, TAGLN, MAP3K7, TGM2, TKT, TLN1, VCP, VWF, WT1, XRCC4, MZF1, SNHG3, RGS5,
ADAM9, DLK1, IL18R1, PER3, SPAG9, MSC, PIWIL1, BAG3, MACROH2A1, MTSS1, NUAK1, SCO2, BCL2L11, CDK2AP2, KLF2, EBP, USP39, PLK4, KDM5B, KCNQ1OT1, RPP14, CORO1A, PTP4A3, KLF8, MGLL,
SMG1, SIRT5, PRDX5, CHD5, GLS2, LAMTOR2, ANGPTL4, ZMYND10, IL23A, SF3B6, RAB23, ERRFI1, XAF1, NAT10, URGCP, DIABLO, MIB1, ATG3, WLS, PREX2, SOX7, AFAP1-AS1, FOXD2-AS1, NKD1, IL33,
ALPK2, HSPB6, RBM45, CKS1BP7, IL23R, COMMD7, HOXA11-AS, PCSK9, HCA1, SNHG15, SCARA5, MIRLET7G, MIRLET7I, MIR101-1, MIR10A, MIR27B, MIR30E, MIR320A, MIR99A, MIR151A, MIR330, MIR335, MIR372, MIR378A, MIR4435-2HG,
MIR493, SNHG20, MIR542, MIR590, MIR613, MIR876, MIR1271, SPRY4-IT1, PCAT1, LINC-ROR, IFNL4, CDR1-AS, H3P8, H3P47, ACTN4, ADAR, ALPP, ANG, ANXA1, AQP5, ARAF, BMAL1, AVP, AZGP1, BLVRB,
BMP6, BTG1, DDR1, CASP1, CCND2, CCND3, CCNH, CD14, CD40LG, CDK7, CFTR, FOXN3, CHKA, CHRM3, COL1A1, COL1A2, CPT2, CSF1, CSF1R, VCAN, CSTB, CYP2J2, CYP3A5, CYP27A1, DACH1,
DDIT3, TYMP, ECHS1, S1PR1, EDN1, EDNRA, CTTN, ERBB3, ERBB4, FCGR3A, FCGR3B, FRZB, NR5A2, FUT1, FUT4, GCLC, GRB2, NR3C1, GSTA1, HDLBP, HIC1, HINT1, HK1, HLA-C, HLA-G,
HNRNPC, HOXB7, HOXB9, HPN, HES1, IFNAR1, IKBKB, TNFRSF9, INPPL1, IRAK1, ITGA2, KIR3DL1, KNG1, KRT8, LTA, TACSTD2, MXD1, SMAD1, MCAM, CD46, MEF2A, MEF2D, KITLG, MIF, MST1R,
MT1H, MT1X, MTAP, NUDT1, NUCLEOLIN, NEDD8, NEDD9, NF2, NME2, NOS3, CCN3, PNP, NT5E, NTS, P2RX5, PBX3, PCK2, PFKFB3, PGF, PLA2G1B, PLA2G4A, PLAT, PRRX1, PPARD, PPM1A,
PRKCB, PTBP1, PTGER1, PTGER4, PTPN13, PXN, RAB1A, RBP4, RFX1, SNORD15A, RPS15A, S100A8, SAI1, SATB1, CCL15, XCL1, SDC2, SFRP2, SHMT2, SLC5A2, SLC6A8, SOX12, SRD5A2, SSTR2, STC1,
STK3, TBX3, HNF1B, TCF3, TEAD1, TEP1, TERF2, TFF3, TGFB1I1, TGFB2, TJP1, NR2C2, CCT3, UBE2I, UCP2, UGCG, UGP2, UGT1A, UCK2, USF1, VHL, XPC, ZFX, USP7, NR4A3,
USP5, MAD1L1, OGT, PIK3R3, CBX4, BHLHE40, STC2, TP63, MPZL1, SLC16A4, SLC16A3, LPAR2, IL32, KL, GSTO1, AIM2, TBPL1, RBM39, KIF20B, AKAP12, HDAC4, SETDB1, UBAP2L, MVP, NAMPT,
PSMD14, SF3B4, KAT5, AGR2, SLCO1B1, IGF2BP2, FTCD, RUVBL2, FGL2, SMR3B, GADD45G, EHMT2, NUDT21, CHEK2, ATF5, MMRN1, SIRT2, PHF8, ATG4B, PHLPP1, USP22, KCNH4, RYBP, AMACR, SLC7A11,
SGK3, FGF21, GNL3, USP21, DELEC1, NDUFA13, LINC00328, DCDC2, METTL13, UGT1A9, CASZ1, ATG16L1, YY1AP1, ZNF654, ASAP3, HDAC8, APOM, MYDGF, GFOD3P, DANCR, AICDA, XPO5, PCDH10, MRTFA, ANKRD36B,
ALX4, TINAGL1, XPO4, NUP37, MBOAT7, BIRC7, ASRGL1, MUS81, CDK5RAP3, TXNDC5, SARNP, PLPP5, SNORD35B, HINT2, SNORD14B, SNORD14C, SNORD14D, SNORD14E, ISX, FOXP2, OSCP1, KCNH8, DYNLL2, E2F7, HJV,
KLB, DDX53, VWCE, ZEB1-AS1, CXCL17, LYPD5, HSD17B13, NCR3LG1, MIR127, MIR129-2, MIR136, MIR191, MIR196A1, MIR199B, MIR211, MIR212, MIR296, MIR29B1, MIR29B2, MIR301A, MIR7-1, MIR7-2, MIR7-3, MIR342, MIR346,
MIR367, MIR374A, MIR196B, MIR377, MIR384, MIR425, DUXAP9, DUXAP10, MIR362, MIR452, MIR511, MIR517A, MIR501, MIR506, MIR455, HEPN1, HNRNPA1P10, MIR589, MIR608, MIR92B, MIR650, MIR877, MIR543, MIR1247, LINC01672,
OCLN, CERNA3, ACAT1, ACHE, ACR, ACTG1, ADH1A, ADH1C, ADH5, ADRB2, ABCD1, ALDH1B1, BIN1, APAF1, APP, ARF6, RHOC, AXL, BAD, BAG1, BCL2L2, BCL3, BRCA2, BRS3, KLF9,
SERPING1, RUNX1, SERPINA6, CD8B, CD86, CD69, CDC25B, CDH2, CDR1, CFL1, CEACAM3, CEACAM7, CLCN3, CNN1, CNR2, COMP, MAP3K8, CPE, CLDN4, CLDN3, CLDN7, CPS1, ATF2, CRKL, CSE1L,
CSRP1, CTNND2, CUX1, CYP1B1, CYP2D6, CYP27B1, AKR1C1, DHCR24, DLD, DVL3, E2F2, E2F4, E2F6, EDNRB, EFNB2, EGR3, ELAVL1, ELK3, EPHA1, EPHB1, EXT1, F9, FABP1, FAT1, EFEMP1,
FEN1, FER, FOXC2, FTL, FUT7, XRCC6, GAS6, GATA3, GCG, GEM, B4GALT1, GLI3, GPR42, GPX3, HLA-B, HLA-E, HMGB3, HNRNPK, HOXD10, HOXD13, HRC, PRMT1, HSPA1A, HSPA8, HSP90AB1,
HSPD1, ID1, ID2, IGFBP2, ILF2, ILK, ING1, LAMC2, LMNB1, BCAM, LY9, TM4SF1, MEFV, MIA2, CIITA, NR3C2, MMP16, MPG, MSI1, MSMB, MT1B, MTNR1A, MTTP, MUC4, MXI1,
SEPTIN2, NFATC2, NGF, NOS1, NPAS2, NTRK1, DDR2, NUP98, OSM, OTC, P2RX4, P2RY2, P4HB, SERPINB2, ENPP2, PDPK1, PFKFB4, PITX2, PLP2, PPP1R8, MAPK7, PSG2, PTPN12, PVR, RAN,
RAP1A, RARG, RENBP, RPLP0, RPS27, S100A11, SAA1, SAT1, CCL21, SDHC, SELENOP, SFRP5, SRSF2, SRSF3, SGK1, ST3GAL4, SLC9A1, SLC12A2, SLC16A1, SLC22A3, SMO, SOD1, SOX10, SOX11, SPTBN1,
SQLE, SSAV1, SSTR4, STAT2, STAT6, TAP1, TCF7, TCP1, TRBV20OR9-2, TERC, TFDP1, THBS2, TSPAN8, CLEC3B, TNFAIP3, TPM3, TSC2, TSG101, TSPY1, TTF1, TYRO3, SUMO1, USP4, UVRAG, VEGFC,
TRPV1, WNT2, WNT3, XPO1, PTP4A1, PAX8, ST8SIA4, NELFE, ARHGEF5, MIA, NRIP1, TAM, GATD3, PLA2G6, ULK1, IRS4, GEMIN2, PPM1D, TNFSF11, CDK13, NCOA1, TNKS, EIF3A, TNFSF13, TNFSF9,
TNFRSF14, FADD, FGF18, CCN4, KAT2B, PER2, NAE1, CLDN10, UNC119, CCNE2, ATG12, PDCD5, SCAF11, NOLC1, SOCS6, NHERF2, TSIX, MAP4K4, PTGES, TP53I11, BCAR1, CLOCK, VGLL4, HNRNPDL, SRA1,
BCL2L10, SMC4, LRPPRC, TRIM28, LPAR6, PSME3, MSLN, ABCC4, SEMA3A, TUBA1B, IFITM3, SPON2, CLEC10A, CAP1, ANP32B, CCT4, SPAG5, CTCF, CD226, DLL3, NFAT5, PLAC1, NEK6, PPP1R13L, UTS2,
STIP1, CKAP4, PIM2, NUS1P3, WWP1, CDC37, PTENP1, MLXIP, RAB18, PTGR1, TRIM35, ICOSLG, SATB2, SASH1, PES1, POFUT1, SRRM2, CORO1C, SH3BP4, PHGDH, PTTG3P, FBXO8, HAVCR1, PABPC1, FOXD3,
NOX1, DKK4, DKK2, RBMS3, UBE2S, RABGEF1, MCAT, HIPK2, MYLIP, POLR1H, CTAG2, DUOX2, TRPV2, NLK, SOX18, TERF2IP, FBLIM1, TET2, TRPM7, MARCHF1, SLC52A1, LARP6, UBE2Q1, HIF1AN, FOXJ2,
AJAP1, PDGFC, TMPRSS4, SPHK2, PNO1, TWSG1, TIGAR, PDSS2, RTN4, PAK5, CBX8, NDRG3, NLN, MTA3, NCOA5, SUGP1, BCORL1, LHPP, SPANXC, RAPH1, ELOVL6, NEIL1, SHCBP1, NRSN2, FER1L4,
PDCD1LG2, SETD7, TRIM11, VANGL1, IMMP2L, TMPRSS13, EVA1A, ING5, MAK16, HYCC1, CREB3L3, BEX2, SNHG7, LMLN, ACY3, OPN4, TP53INP1, IL17F, ZNF689, NUS1, CMTM5, SPPL3, VPS37A, UBXN2B, DBH-AS1,
PIWIL4, LINC00052, RNF187, SIK1, PLB1, SGO1, TAMALIN, DACT2, MARCHF8, FOXK1, BCL6B, TAB3, IFNL1, SBF2-AS1, HNF1A-AS1, PRECSIT, HCCAT5, DLX6-AS1, ABCB5, KMT5A, LINC00511, HAGLR, CASC15, MIR16-2, MIR184,
MIR186, MIR187, MIR188, MIR197, MIR19B1, MIR200C, MIR24-1, MIR30B, MIR30D, MIR32, MIR34C, MIR99B, MIR135B, MIR302B, MIR324, MIR325, MIR337, MIR371A, CISD2, MIR361, MIR381, MIR448, MIR20B, MIR431, MIR495,
MIR193B, MIR520F, MIR519D, MIR484, FLVCR1-DT, NORAD, OCM, NME1-NME2, MIR545, MIR421, MIR532, MIR552, MIR592, MIR612, MIR622, MIR629, MIR636, MIR637, MIR663A, MIR454, MIR766, MIR675, MIR298, MIR300, MIR744,
MIR665, MIR873, MIR216B, MIR940, MIR874, MIR889, MIR760, CASC11, MIR1275, MIR1269A, MIR1180, ZEB2-AS1, MIR718, LINC01093, DDX11-AS1, MINCR, TMX2-CTNND1, GATD3B, LOC102724560, TP53COR1, LINC01287, WSPAR, SIRT1-AS, AADAC, ACAT2,
ACTG2, ACTL6A, ADARB1, ADH6, ADORA3, ADRA1B, AP2A1, AP2B1, AFM, ACAN, AGRP, APLNR, AGXT, AHSG, AIF1, ALCAM, ALPI, AMPD1, APOA2, APOBEC1, KLK3, TRIM23, ARHGDIA, ARRB2, STS,
ASGR1, ATHS, ATP1A1, ATP2A3, ATP6V0C, ATR, AZU1, BCHE, BDKRB2, PRDM1, BRCA1, C4BPA, C5, C5AR1, C6, CAPNS1, CAPZA1, CAST, SERPINH1, CD1C, CD1D, CD8A, CD19, CD22, CD28,
SCARB1, CD38, CD59, CDC5L, CDH3, CDK8, CDSN, CDX2, CEL, CTSC, CLIC1, TPP1, CMA1, CNN2, COL6A3, COPA, SLC31A1, CPB2, CPT1A, CRHR2, CRY2, NCAN, CST3, CTAA1, CTBP1,
CTBP2, CTSS, CX3CR1, CYBB, CYP3A7, CYP2C18, CYP24A1, DGKA, DAP, DAPK3, DCC, GADD45A, DDX5, DDX6, DFFB, DHCR7, DKC1, DNAH8, DNASE2, DYNC1H1, DOK1, DPP4, SLC26A3, HBEGF, DUSP6,
DVL2, E2F5, EEF1A2, EEF2, EFNA3, MEGF8, EIF5, EIF5A, ELAVL3, ELF3, ENDOG, EPHB4, EPOR, ERCC3, ESRRB, ESRRG, ETV4, MECOM, EYA1, FANCC, ACSL1, FAP, FBLN1, FDXR, FGF1,
FGF5, FGF8, FGF13, FGR, FHL2, FKBP4, FOXG1, FOXF2, FLNA, FLNB, FLNC, FMR1, FOSL2, FPR2, FRA6E, FUS, FZD2, GATA4, GATA6, GCK, KAT2A, GDNF, GFPT1, GGCX, GLDC,
GOT2, GPC1, CXCR3, GPX2, CXCL2, GSTA3, GSTA4, GSTZ1, BRF1, GZMB, H2AZ1, HELLS, CFH, UBE2K, HLA-DOA, HLA-F, HMGCS2, ONECUT1, HNRNPH1, HNRNPL, HOXA@, HOXA1, HOXD3, HPGD, HPX,
HSD11B1, HSD17B1, HSPA1B, DNAJB1, TNC, IAPP, IDUA, IFI16, CXCR1, IL9, IL13, ING2, IRF3, ITGB3, ITGB4, ITPR1, KHK, KIR3DS1, KISS1, KRT10, LAMP2, LGALS4, LHB, LMNA, LNPEP,
LPL, LSP1, LTB, NAA10, MARCKS, SMAD5, SMAD6, MAGEA4, MAL, MAP6, MCC, MCM3, MCM4, MCM6, MEF2C, RAB8A, MEOX2, MIP, MITF, MMP11, MMP15, MNAT1, MNT, MT1JP, MT1L,
MT-CO3, MTF1, MTR, MMUT, MUTYH, MVD, MYLK, NAP1L1, NBN, NCK1, NEDD4, NFATC1, GNE, NONO, NOVA1, NTRK2, ROR1, NTSR1, NR4A2, OAT, OPCML, TNFRSF11B, ORM2, PA2G4, PAWR,
PAX5, CDK16, PDE4A, PDGFA, PDHA1, PENK, PER1, PFN1, PGC, SERPINB5, SERPINB6, PIGR, PLA2G2A, PLCG1, PLEC, PLRG1, PMAIP1, PPIB, PPP2CA, PPP5C, PRKACA, PRKD1, MAP2K2, PRL, PRLR,
RELN, HTRA1, PSEN1, PSG9, PSMD4, PTH, PTGS1, PTHLH, PTK7, PTMA, PTMAP4, PTPN3, PTPN9, PTPRC, PTX3, PEX5, PYCR1, RAB5A, RAB27A, RAB27B, RAC2, RAD23B, RAD52, RALA, RASGRF1,
KDM5A, RBMY1A1, RBP2, RCN2, RELB, RFC4, RFX5, RHEB, RING1, RIT1, RMRP, RNF5, RPA1, RPA3, RPE65, RPS5, RPS27A, RRAD, S100A6, SAA2, SAFB, ACSM3, TSPAN31, CLEC11A, CCL1,
CCL16, CCL17, CCL19, CCL22, CXCL6, CXCL11, SDHA, SDHB, SELP, SFRP4, SHMT1, SLC3A2, SLC12A3, SLC15A1, SLPI, SMARCE1, SNCG, SP3, SPINT1, SPP2, SPOCK1, SRM, SRP9, SRPK1, SSTR3,
STATH, SULT1A1, SULT2B1, SULT2A1, SUV39H1, SERPINA7, TBP, TBX5, TCF21, TDO2, TERF1, TFAM, TFAP2A, TFAP2B, TFAP4, TFPI, TGFBR3, THBS4, THPO, TIA1, SEC62, TLR1, TM4SF4, TPI1, TRAF2,
TRPC1, TRPC6, TSHB, TNFRSF4, TYK2, UCN, UGT2B4, UGT2B7, UQCRB, UQCRFS1, USF2, VDAC1, VDAC3, XPA, YES1, ZKSCAN1, TRIM25, TRIM26, EVI5, SEMA3B, SLBP, BAG6, STAM, FOSL1, CUL5,
YEATS4, USP9X, SPOP, RASAL1, CUL4A, CUL3, CUL2, SMARCA5, MAP4K3, CYP4F2, API5, CDK10, KHSRP, EIF3C, EIF3I, TNFRSF25, TNFSF14, TNFRSF18, FGF16, CCN6, IER3, TIMELESS, BTRC, P4HA2, SELENBP1,
F2RL3, GPRC5A, ANGPTL1, ASH2L, USP14, USP10, AIFM1, EBAG9, TMSB10, ARHGEF2, HACD1, MTA2, DLG5, TRIP10, LONP1, NHERF1, KIF3B, NTN1, CDYL, EIF2AK3, HOMER1, EEF1E1, BABAM2, TRAF4, GNA14,
PPM1F, SOCS5, UBE3C, SART3, BCLAF1, ZBTB24, ELMO1, GAB2, TRIM66, RBM8A, PARP2, SCAMP3, EDIL3, BCAP31, WASF2, SORBS3, TENM1, TNK2, RNF41, TSHZ1, FLOT1, STAM2, SIGMAR1, LILRB2, ZNF267,
RTN3, TNIP1, ST3GAL6, BASP1, MCRS1, HAX1, NCOA2, FBLN5, LAMTOR5, PRDX4, SLC34A2, SLU7, SIVA1, NPC2, GNLY, SORBS1, PDLIM5, TRIM3, PDPN, CCT8, ENTREP3, SIX2, MAP3K2, NES, NCKAP1,
HSPH1, CCL27, HCP5, CD300C, CFHR3, JTB, RALBP1, APOBEC2, BTG3, CBX1, RAB40B, FERMT2, SDS, SLC27A5, ADRM1, OGFR, WDR5, ADAMTS8, ADAMTS5, POPDC1, FSTL1, STRAP, ANXA10, ZHX1, DCTN3,
CHP1, PHB2, OIP5, NID2, RRAS2, MAPRE1, RPIA, AKR7A3, PHLPP2, SMC5, SEPTIN6, GGA3, ACSBG1, MLC1, ARHGEF9, FBXW11, SYNM, SYNE1, SIRT4, TMED3, HEY1, ICMT, ETHE1, CBX7, HEY2,
SLC39A14, PRAME, CDK20, LPAR3, RIGI, DAPK2, PPP1R15A, TRIM29, PLA2G15, CIZ1, SLC39A6, SPDEF, BAMBI, TXN2, RCHY1, SAMHD1, ATRNL1, DNM3, ZBTB20, TIAM2, FBXL5, FBXO5, FGF20, MYCBP, INTS6

Disease: Liver carcinoma
UMLS: C2239176
